Organism: Drosophila melanogaster
Source: Alliance of Genome Resources curated wild-type expression

Genes expressed here (16):
- vnd (ventral nervous system defective): (embryonic stage 11, RNA in situ) PMID:9832512
- en (engrailed): (embryonic stage 10, immunohistochemistry) PMID:1295739; (embryonic stage 11, immunohistochemistry) PMID:18493305; 6 more
- eve (even skipped): (embryonic stage, immunohistochemistry) PMID:26975248; (embryonic stage 9, immunohistochemistry) PMID:9832510
- klu (klumpfuss): (embryonic stage 11, immunohistochemistry) PMID:9192868; (embryonic stage 10, immunohistochemistry) PMID:9192868
- cas (castor): (embryonic stage, RNA in situ) PMID:1339340; (embryonic stage 11, in situ reporter) PMID:1339340; 1 more
- svp (seven up): (embryonic stage 10, in situ reporter) PMID:1295739; (embryonic stage 9, in situ reporter) PMID:1295739; 1 more
- nerfin-1 (nervous fingers 1): (embryonic stage 8, RNA in situ) PMID:11025227; (embryonic stage 9, RNA in situ) PMID:11025227; 1 more
- HGTX (HGTX): (larval stage, immunohistochemistry) PMID:26975248
- ac (achaete): (embryonic stage 9, immunohistochemistry) PMID:1295739; (embryonic stage 8, immunohistochemistry) PMID:1295739; 1 more
- NetA (Netrin-A): (embryonic stage 11, RNA in situ) PMID:20223758
- unc-4 (unc-4): (embryonic stage, immunohistochemistry) PMID:26975248
- gsb-n (gooseberry-neuro): (embryonic stage 11, immunohistochemistry) PMID:18493305
- Dbx (Dbx): (larval stage, immunohistochemistry) PMID:26975248; (embryonic stage, immunohistochemistry) PMID:26975248
- jumu (jumeau): (embryonic stage 10, immunohistochemistry) PMID:10887088
- mid (midline): (embryonic stage 10, immunohistochemistry) PMID:19088087
- stg (string): (embryonic stage 9, in situ reporter) PMID:10101114

Structure: neuroblast NB7-1
Neuroblast that delaminates in the first wave and generates the largest primary lineage, producing more than 40 cells in each hemisegment (Schmid et al., 1999). Its embryonic progeny include the U neurons and a large number of local interneurons (Schmid et al., 1999). In the embryo, one of these cells can be found in each hemisegment from S1-A9 (Birkholz et al., 2013; Urbach et al., 2016). In the larva, it resumes proliferation in segments S3 to A1 (Lacin and Truman, 2016). The neurons that develop from this neuroblast after larval hatching form postembryonic lineage 3, located at the posterior border of the neuromere (Lacin and Truman, 2016).
Identifier: FBbt:00001380
Synonyms: lineage 3 neuroblast; lineage NB7-1 neuroblast; NB 3; neuroblast 3; neuroblast NB7-1
Parent terms: is a stage 1 neuroblast; is a segmentally-repeated neuroblast
